Organism: Homo sapiens
Source: miEAA, NPInter mature

microRNAs (15):
hsa-miR-141-3p, hsa-miR-142-3p, hsa-miR-200a-5p, hsa-miR-335-3p, hsa-miR-340-5p, hsa-miR-378a-5p, hsa-miR-378b, hsa-miR-378c, hsa-miR-378d, hsa-miR-378e, hsa-miR-378f, hsa-miR-378h, hsa-miR-378i, hsa-miR-382-5p, hsa-miR-422a

microRNA set: EI24P4
